Kinase: PIK3CB (phosphatidylinositol-4,5-bisphosphate 3-kinase catalytic subunit beta)
Species: Homo sapiens
Database: KEA3, HIPPIE library
Content: binding partners from HIPPIE

Interacting proteins (110):
- PLCB4 (phospholipase C beta 4)
- CHRM3 (cholinergic receptor muscarinic 3)
- GNG2 (G protein subunit gamma 2)
- GNB1 (G protein subunit beta 1)
- FOXJ2 (forkhead box J2)
- MRAS (muscle RAS oncogene homolog)
- GRB2 (growth factor receptor bound protein 2)
- HNRNPL (heterogeneous nuclear ribonucleoprotein L)
- INS (insulin)
- TM9SF2 (transmembrane 9 superfamily member 2)
- RAB5A (RAB5A, member RAS oncogene family)
- AKT3 (AKT serine/threonine kinase 3)
- SYNJ2 (synaptojanin 2)
- IL3RA (interleukin 3 receptor subunit alpha)
- PLCB1 (phospholipase C beta 1)
- HPS6 (HPS6 biogenesis of lysosomal organelles complex 2 subunit 3)
- VCAM1 (vascular cell adhesion molecule 1)
- CSF1R (colony stimulating factor 1 receptor)
- PLCG1 (phospholipase C gamma 1)
- ALK (ALK receptor tyrosine kinase)
- DNM1 (dynamin 1)
- BTK (Bruton tyrosine kinase)
- DDR1 (discoidin domain receptor tyrosine kinase 1)
- PRKCD (protein kinase C delta)
- SYK (spleen associated tyrosine kinase)
- ERBB3 (erb-b2 receptor tyrosine kinase 3)
- FLT1 (fms related receptor tyrosine kinase 1)
- NGFR (nerve growth factor receptor)
- MAP2K1 (mitogen-activated protein kinase kinase 1)
- GNB2 (G protein subunit beta 2)
- PIK3R2 (phosphoinositide-3-kinase regulatory subunit 2)
- GNGT1 (G protein subunit gamma transducin 1)
- IGF1R (insulin like growth factor 1 receptor)
- GAB1 (GRB2 associated binding protein 1)
- GAB2 (GRB2 associated binding protein 2)
- PIK3R3 (phosphoinositide-3-kinase regulatory subunit 3)
- PRKCI (protein kinase C iota)
- MET (MET proto-oncogene, receptor tyrosine kinase)
- PTK2 (protein tyrosine kinase 2)
- AGTR2 (angiotensin II receptor type 2)
- CRK (CRK proto-oncogene, adaptor protein)
- LCK (LCK proto-oncogene, Src family tyrosine kinase)
- PLCD1 (phospholipase C delta 1)
- PIK3R1 (phosphoinositide-3-kinase regulatory subunit 1)
- SEPTIN9 (septin 9)
- PAK1 (p21 (RAC1) activated kinase 1)
- NLGN3 (neuroligin 3)
- PLCB3 (phospholipase C beta 3)
- GNG11 (G protein subunit gamma 11)
- FYN (FYN proto-oncogene, Src family tyrosine kinase)
- IL20RA (interleukin 20 receptor subunit alpha)
- AKT2 (AKT serine/threonine kinase 2)
- CACNG5 (calcium voltage-gated channel auxiliary subunit gamma 5)
- TFCP2 (transcription factor CP2)
- PRKAR1A (protein kinase cAMP-dependent type I regulatory subunit alpha)
- HAVCR2 (hepatitis A virus cellular receptor 2)
- EFNB2 (ephrin B2)
- PRKCE (protein kinase C epsilon)
- HCK (HCK proto-oncogene, Src family tyrosine kinase)
- RNF19B (ring finger protein 19B)
- CD19 (CD19 molecule)
- CSF2RB (colony stimulating factor 2 receptor subunit beta)
- PHF11 (PHD finger protein 11)
- ERBB4 (erb-b2 receptor tyrosine kinase 4)
- PIP4K2A (phosphatidylinositol-5-phosphate 4-kinase type 2 alpha)
- ALAS1 (5'-aminolevulinate synthase 1)
- RRAS (RAS related)
- P4HA2 (prolyl 4-hydroxylase subunit alpha 2)
- PTPN11 (protein tyrosine phosphatase non-receptor type 11)
- FLT4 (fms related receptor tyrosine kinase 4)
- FGR (FGR proto-oncogene, Src family tyrosine kinase)
- IRS1 (insulin receptor substrate 1)
- INPP5E (inositol polyphosphate-5-phosphatase E)
- PDPK1 (3-phosphoinositide dependent protein kinase 1)
- ZDHHC1 (zDHHC palmitoyltransferase 1)
- RAPGEF5 (Rap guanine nucleotide exchange factor 5)
- PRKCZ (protein kinase C zeta)
- PLCD4 (phospholipase C delta 4)
- PDK1 (pyruvate dehydrogenase kinase 1)
- EGFR (epidermal growth factor receptor)
- ZAP70 (zeta chain of T cell receptor associated protein kinase 70)
- CD28 (CD28 molecule)
- SRC (SRC proto-oncogene, non-receptor tyrosine kinase)
- WDR26 (WD repeat domain 26)
- RRAS2 (RAS related 2)
- CBL (Cbl proto-oncogene)
- PIK3CG (phosphatidylinositol-4,5-bisphosphate 3-kinase catalytic subunit gamma)
- JAK1 (Janus kinase 1)
- TGFBR2 (transforming growth factor beta receptor 2)
- HCST (hematopoietic cell signal transducer)
- NBN (nibrin)
- TPR (translocated promoter region, nuclear basket protein)
- TYK2 (tyrosine kinase 2)
- GNB3 (G protein subunit beta 3)
- GOLGB1 (golgin B1)
- JAK3 (Janus kinase 3)
- CDH5 (cadherin 5)
- NTRK1 (neurotrophic receptor tyrosine kinase 1)
- FLRT1 (fibronectin leucine rich transmembrane protein 1)
- YWHAQ (tyrosine 3-monooxygenase/tryptophan 5-monooxygenase activation protein theta)
- AKT1 (AKT serine/threonine kinase 1)
- PLCD3 (phospholipase C delta 3)
- GFAP (glial fibrillary acidic protein)
- AMPH (amphiphysin)
- PTGER3 (prostaglandin E receptor 3)
- PCBP1 (poly(rC) binding protein 1)
- DOCK5 (dedicator of cytokinesis 5)
- SYNJ1 (synaptojanin 1)
- PIP5K1C (phosphatidylinositol-4-phosphate 5-kinase type 1 gamma)
- DVL3 (dishevelled segment polarity protein 3)
